Ing1 (inhibitor of growth family, member 1)
Mus musculus, TransmiR v3, ChIP-seq

Level 1: binding at a predicted promoter (2):
- mmu-mir-101c
- mmu-mir-6236
